high-density lipoprotein particle clearance
Bos taurus, Gene Ontology annotations

The process in which a high-density lipoprotein particle is removed from the blood via receptor-mediated endocytosis and its constituent parts degraded.

Identifier: GO:0034384
Synonyms: HDL clearance
Parent terms: is a plasma lipoprotein particle clearance
Aspect: biological process
Evidence codes: IBA biological aspect of ancestor; IEA electronic annotation

Genes annotated directly (1):
- APOC2 (apolipoprotein C2): involved in, IBA

Genes annotated directly: involved in, IEA (4):
LDLR APOE SCARB1 APOA2
